microRNA set: monoterpenoid metabolic process (GO:0016098)
Species: Mus musculus
Database: miEAA, GO Annotations indirect mature

microRNAs (7):
- mmu-miR-3082-5p
- mmu-miR-3097-3p
- mmu-miR-320-3p
- mmu-miR-3473d
- mmu-miR-509-5p
- mmu-miR-674-5p
- mmu-miR-717
